fibrillization
Homo sapiens, Harmonizome dataset GeneRIF Biological Term Annotations

Set type: biological term
Association: gene-biological term associations from literature-supported statements describing functions of genes
Measurement: association by literature curation

Genes (13):
ALB, APP, ATXN3, CSN2, CST3, GSN, IAPP, MAPT, PRNP, REG3A, SNCA, TTR, YWHAZ
